# iodide transmembrane transport (GO:1904200)

Organism: Mus musculus
Source: miEAA, GO Annotations indirect mature

microRNAs (1):
- mmu-miR-223-3p
